Transcription factor: ZNF713 (zinc finger protein 713)
Species: Homo sapiens
Database: ChEA3, Enrichr query co-occurrence library
Content: the 300 genes that most often appear with the factor in gene lists submitted for enrichment analysis

Co-occurring genes (298):
EGR1, NCOA3, CADPS2, NFIA, SOX4, FZD9, FOS, PXDN, CHD6, JUN, CELSR1, SMIM29, LGALS12, NR4A2, METAP2, THBS1, MELTF, PRKCSH, AURKB, SATB1, RFX3, CPA4, BHLHE40, EGR3, HHAT,
MEF2C, SERPINB8, CXCL10, NBEA, ABCA1, ZFHX3, GPC6, PCDHB16, ZNF704, PBX1, BCL11A, ZNF608, PTGS2, ARNT2, RGS2, PDE4B, FOXP1, PIGU, GRIK5, TCF7L2, TP53INP1, ID2, GTF2I, FYN, SOX5,
ZFP14, PSD3, TET1, ID4, RORA, ITGB8, DLEC1, NRCAM, IFIT1, LCOR, DDIT4, CPM, GADD45B, NR2F1, AHNAK2, FOXP2, CREB5, SESN3, DPYSL2, ANK3, ARID5B, PIK3R1, SRCAP, BCL6, KLHL24,
ZNF43, JUNB, MLF2, BHLHE41, PHLDA1, PLPPR3, PDK4, POLR1G, IFIT3, NAV2, TUBA1A, SETBP1, FANCA, VLDLR, ITM2C, GDF15, CDH19, TGFB2, TCF12, PLK2, TNFRSF19, CCN2, ID3, ARRDC3, LRIG1,
EFNB2, FGFR1, ZNF711, SORBS1, HNRNPU, SLC7A11, SOX6, HYAL1, SGK1, CEP126, ZNF253, ZNF91, BAZ2B, HEY1, BRCA2, HOOK2, VCAN, MYO10, KLF12, COLEC11, FRY, NR2F2, SSBP2, FBXO32, ZBTB20,
NAALADL2, PDPK1, PLXNA2, MAFB, BACH2, AUTS2, SEMA3C, IRF7, MRPL36, ABAT, IFIT2, FAM111B, SERPINE1, MEIS2, FBN1, NFATC2, CHD7, PIK3R3, CPAMD8, SYNE1, NEURL1B, ZNF566, ZNF493, ZNF333, EFNA2,
DLX2, PAG1, TOX, CNTN4, MEX3B, PLEKHA2, SVIL, ZNF431, KDM5B, HECA, ID1, ZNF462, FOSB, TFDP2, SNAI2, KMT2A, ZNF528, MRTFA, NFIX, ADRB2, ADD3, IFI44L, DST, SMAD9, SLC2A3,
DHX8, VASH1, MTSS1, LAMP3, ZKSCAN1, CTDSP2, SEMA5A, ETV5, SLC4A8, NIBAN1, TXNIP, TTC28, XK, NCOA7, WSB1, ETV1, FOXC1, CEBPD, ARHGAP42, CREBRF, JARID2, CBFA2T2, NCKAP5, DDR2, HMCN1,
BMF, LPAR1, CHEK2, DMTF1, ARRDC4, SORBS2, SRGAP1, HDAC9, DOCK4, EML1, PGF, KCNMA1, IRF9, MX1, CYP1B1, SMARCA2, DUSP5, ZNF708, MGAT4A, XRCC2, DDX60, SMAD3, POPDC1, DUSP6, PDE4D,
FEM1C, FER, IFI6, NR4A1, BCL2, ANK2, CTTNBP2, PRICKLE2, HOOK3, PLEKHG1, GATD3, ZNF254, KRABD2, ZNF827, SGK3, NINL, AASS, NUAK1, TNS3, GDPD1, YPEL1, CEP97, CXCL8, ZNF667, PLCB1,
ADGRL3, FOXM1, MYB, SP4, AHR, AKAP5, ENC1, ZEB1, NREP, SIK1, RASSF2, LRP2, MECOM, SYT11, STMN1, EGR2, GNPDA1, KLF6, IL17RD, MATN2, ZNF117, TMT1A, SERPINE2, DUSP10, EPRS1,
LMX1B, VSIG2, NFIB, PSPH, CCNG2, ZFP30, CRISPLD2, DMD, MEIS1, HBP1, PCDH9, MTURN, GPNMB, KDM6B, BTG2, PIK3C2B, ESRRG, RAPGEF4, FREM2, ZBTB8A, TINAGL1, DDOST, THSD7A
